YPEL4 (Homo sapiens): relations recorded in MSigDB transcription factor motif sets

YPEL4 has its expression controlled by ATF1; ATF6; E2F1; EGR1; FOXO4; GATA1; GTF2A1; GTF2A2; HOXA4; ITGAL; LEF1; MAZ; MYOD1; NHLH1; PAX2; PAX4; SOX5; SRY; TCF3; VSX1.